# NONMMUG032156

Organism: Mus musculus
Source: miEAA, NPInter mature

microRNAs (11):
mmu-miR-493-3p, mmu-miR-6367, mmu-miR-429-3p, mmu-miR-183-5p, mmu-miR-200c-3p, mmu-miR-1251-5p, mmu-miR-708-5p, mmu-miR-1224-5p, mmu-miR-28a-5p, mmu-miR-665-3p, mmu-miR-31-5p
